Gene list: mir106a363
Species: Homo sapiens
Database: Harmonizome dataset GeneRIF Biological Term Annotations
Set type: biological term
Association: gene-biological term associations from literature-supported statements describing functions of genes
Measurement: association by literature curation

Genes (7):
CYP19A1 ESR1 GCM1 MIR106A MIR17HG MIR363 MYC
